Organism: Homo sapiens
Source: DSigDB
Evidence: PubChem bioassay activity

Targets (2):
- EZH2 (enhancer of zeste 2 polycomb repressive complex 2 subunit)
- MYC (MYC proto-oncogene, bHLH transcription factor)

Compound: N-(p-Amylcinnamoyl)anthranilic acid
